Organism: Homo sapiens
Source: Gene Ontology annotations
Aspect: cellular component
Evidence codes: IBA biological aspect of ancestor; IDA direct assay; IEA electronic annotation; ISS sequence or structural similarity; TAS traceable author statement

Genes annotated directly (38):
- LPAR1 (lysophosphatidic acid receptor 1): colocalizes with, IDA PMID:19306925
- RAB17 (RAB17, member RAS oncogene family): located in, IDA PMID:17646400
- MTSS1 (MTSS I-BAR domain containing 1): located in, TAS PMID:12570871
- RABEP1 (rabaptin, RAB GTPase binding effector protein 1): is active in, IBA | located in, IDA PMID:20682791
- AVPR2 (arginine vasopressin receptor 2): located in, IDA PMID:14757828
- GOLIM4 (golgi integral membrane protein 4): located in, TAS PMID:9201717
- RAPGEF6 (Rap guanine nucleotide exchange factor 6): is active in, IBA | located in, IDA (part of intestinal epithelial cell) PMID:22797597
- HYAL2 (hyaluronidase 2): located in, IDA PMID:19366691
- PLEKHG5 (pleckstrin homology and RhoGEF domain containing G5): is active in, IBA | located in, ISS
- ANG (angiogenin): located in, IDA PMID:29748193
- DAB2IP (DAB2 interacting protein): located in, IDA PMID:19948740
- STX7 (syntaxin 7): located in, IDA PMID:10564279
- RAB11FIP4 (RAB11 family interacting protein 4): is active in, IBA | located in, IDA PMID:20682791
- RALA (RAS like proto-oncogene A): colocalizes with, IDA PMID:19306925
- RAB13 (RAB13, member RAS oncogene family): located in, IDA PMID:15528189; IEA
- DPP4 (dipeptidyl peptidase 4): located in, IDA PMID:10900005
- MYO6 (myosin VI): colocalizes with, ISS | is active in, IBA
- ABCA1 (ATP binding cassette subfamily A member 1): located in, IDA PMID:14747463
- DYSF (dysferlin): located in, IDA PMID:20595382
- AVPR1A (arginine vasopressin receptor 1A): located in, IDA PMID:14757828
- AMN (amnion associated transmembrane protein): is active in, IBA | located in, IDA (part of epithelial cell of proximal tubule) PMID:14576052; IDA PMID:14576052; IEA
- SPHK1 (sphingosine kinase 1): located in, ISS; IEA
- ECPAS (Ecm29 proteasome adaptor and scaffold): located in, IDA PMID:20682791
- FLOT2 (flotillin 2): located in, IDA PMID:20682791
- APOA1 (apolipoprotein A1): located in, IDA PMID:14747463
- ARRB2 (arrestin beta 2): located in, IDA PMID:23341447
- ARF6 (ARF GTPase 6): is active in, IBA | located in, IDA PMID:19948740
- SH3KBP1 (SH3 domain containing kinase binding protein 1): located in, ISS; IEA
- TF (transferrin): located in, IDA PMID:15229288; IDA PMID:15292400; IEA
- RIN3 (Ras and Rab interactor 3): is active in, IBA | located in, IDA PMID:18486601
- PLD1 (phospholipase D1): located in, IDA (part of intestinal epithelial cell) PMID:22797597
- VPS11 (VPS11 core subunit of CORVET and HOPS complexes): located in, IDA PMID:20682791
- LPAR2 (lysophosphatidic acid receptor 2): colocalizes with, IDA PMID:19306925
- CUBN (cubilin): located in, IDA (part of epithelial cell of proximal tubule) PMID:14576052; IDA PMID:14576052; IEA
- IGF2R (insulin like growth factor 2 receptor): located in, IDA PMID:10900005
- AMOT (angiomotin): located in, IDA PMID:11257124
- CD207 (CD207 molecule): located in, TAS PMID:10661407
- RAPGEF2 (Rap guanine nucleotide exchange factor 2): is active in, IBA | located in, IDA (part of intestinal epithelial cell) PMID:22797597

Genes annotated directly: located in, IEA (10):
EGFR, ITSN1, AMELX, KIF5B, VAMP4, PIK3C2B, DRD2, LRP2, FFAR4, OCLN

Genes annotated directly: is active in, IBA (16):
- HCLS1 (hematopoietic cell-specific Lyn substrate 1)
- RAB11FIP3 (RAB11 family interacting protein 3)
- RIN2 (Ras and Rab interactor 2)
- VPS9D1 (VPS9 domain containing 1)
- HEATR5A (HEAT repeat containing 5A)
- RAB24 (RAB24, member RAS oncogene family)
- STAM2 (signal transducing adaptor molecule 2)
- RINL (Ras and Rab interactor like)
- RIN1 (Ras and Rab interactor 1)
- EHD4 (EH domain containing 4)
- RAB20 (RAB20, member RAS oncogene family)
- HEATR5B (HEAT repeat containing 5B)
- GAPVD1 (GTPase activating protein and VPS9 domains 1)
- CTTN (cortactin)
- EHD2 (EH domain containing 2)
- RABGEF1 (RAB guanine nucleotide exchange factor 1)

Genes annotated directly: is active in, IBA | located in, IEA (5):
- EHD1 (EH domain containing 1)
- EHD3 (EH domain containing 3)
- RAB5A (RAB5A, member RAS oncogene family)
- RAB5B (RAB5B, member RAS oncogene family)
- RAB5C (RAB5C, member RAS oncogene family)

Genes annotated directly: located in, ISS (4):
- DNM1 (dynamin 1)
- NRXN1 (neurexin 1)
- TIRAP (TIR domain containing adaptor protein)
- NLGN3 (neuroligin 3)

Complexes and other annotated entities (1):
- Cubam cobalamin uptake receptor complex: located in, IDA PMID:14576052

Further genes annotated to more specific terms (285):
ACE2 ACTG1 ADAM8 ADRB2 AMBRA1 ANXA11 ANXA3 AP2A1 AP2A2 AP2B1 AP2M1 AP2S1 APOB APOE APPL1 APPL2 AREG ARRB1 ATG12 ATG14 ATG5 ATP6V0A1 ATP6V0A2 ATP6V0A4 ATP6V0B
ATP6V0C ATP6V0D1 ATP6V0D2 ATP6V0E1 ATP6V0E2 ATP7A AVP B2M BECN1 BTBD8 BTC CACNG2 CACNG3 CACNG4 CACNG8 CALR CAMK2A CAMK2B CAMK2D CAMK2G CAV1 CD163 CD36 CD3D CD3G
CD4 CD74 CD82 CD9 CDC42 CDC42EP2 CDC42EP4 CEMIP CFTR CHRM2 CLCN3 CLEC4E CLTA CLTB CLTC CLTCL1 COLEC12 CORO1A CSF3 CSF3R CTLA4 CTSL CTSS CYBA CYBB
DLG4 DMBT1 DNM2 DVL2 DYNC1LI1 EGF ELANE ENTPD7 EPGN EPS15 EREG FCGR1A FCGR1BP FLNB FMNL1 FZD2 FZD4 FZD5 GNLY GPR161 GRIA1 GRIA2 GRIA3 GRIA4 GSN
HAVCR1 HBA1 HBB HBEGF HGS HLA-A HLA-B HLA-C HLA-DPA1 HLA-DPB1 HLA-DQA1 HLA-DQA2 HLA-DQB1 HLA-DQB2 HLA-DRA HLA-DRB1 HLA-DRB3 HLA-DRB4 HLA-DRB5 HLA-E HLA-F HLA-G HLA-H HP HPX
HSP90AA1 HSP90B1 HSPH1 HVCN1 HYOU1 IL7R INPP5B INPP5F IRGM ITGAV ITGB5 KIAA0319 LAMP1 LAMP2 LDLR LDLRAP1 LMBRD1 LRP1 LRRK2 LTF LYN M6PR MARCO MCOLN1 MDM2
MPEG1 MPO MSR1 MTMR4 MTOR MYO1E NCF1 NCF2 NCF4 NOD1 NOD2 NOS3 NOSTRIN OCRL PDIA3 PGLYRP1 PICALM PICK1 PIK3C3 PIK3R4 PIKFYVE PIP4P1 PIP4P2 PLA2G5 PLD4
PTCH1 RAB10 RAB11A RAB11B RAB11FIP1 RAB11FIP5 RAB14 RAB22A RAB23 RAB31 RAB32 RAB34 RAB35 RAB38 RAB39A RAB43 RAB7A RAB7B RAB8A RAB8B RAB9A RAB9B RAC2 RAP1A RILP
ROR2 RPS27A SAA1 SCARB1 SCARB2 SCARF1 SCGB3A2 SCIMP SEC22B SFTA3 SFTPA1 SFTPA2 SFTPB SFTPC SFTPD SGIP1 SH3GL2 SLAMF1 SLC11A1 SLC15A2 SLC18A3 SLC2A8 SLC48A1 SLC9A9 SMO
SNAP23 SNX3 SPARC SRGAP2 STAB1 STAB2 STON1 STON2 STX12 STX4 STX8 STXBP2 STXBP3 STXBP4 SYK SYT1 SYT11 SYT2 SYT7 SYT9 TAP1 TAP2 TAPBP TBC1D5 TCIRG1
TFRC TGFA TGOLN2 TLR1 TLR2 TLR6 TLR7 TLR9 TRIM14 TYRP1 UBA52 UBB UBC UNC93B1 UVRAG VAMP2 VAMP3 VAMP7 VAMP8 VIM VPS26B WAS WASL WLS WNT1
WNT3 WNT3A WNT4 WNT5A WNT5B WNT6 WNT7A WNT7B ZDHHC5 ZYX

GO term: endocytic vesicle
A membrane-bounded intracellular vesicle formed by invagination of the plasma membrane around an extracellular substance. Endocytic vesicles fuse with early endosomes to deliver the cargo for further sorting.
Identifier: GO:0030139
Synonyms: endocytotic transport vesicle; endocytotic vesicle
Parent terms: is a cytoplasmic vesicle
Child terms with annotated genes: endocytic vesicle membrane (208); clathrin-coated endocytic vesicle (93); phagocytic vesicle (146); endocytic vesicle lumen (22)
